Organism: Homo sapiens
Source: Harmonizome dataset GAD Gene-Disease Associations
Set type: disease
Association: gene-disease associations curated from genetic association studies
Measurement: genetic association by data aggregation from genome-wide association and other genetic association studies

Genes (18):
IL1RN, ABCG8, LIPC, APOE, LPL, APOH, APOC3, ITGB3, PON1, APOC1, APOA4, APOB, APOA1, CYBA, FABP1, CETP, CD14, ADH1C

Gene list: lipoprotein
Lipid-protein complexes involved in the transportation and metabolism of lipids in the body. They are spherical particles consisting of a hydrophobic core of TRIGLYCERIDES and CHOLESTEROL ESTERS surrounded by a layer of hydrophilic free CHOLESTEROL; PHOSPHOLIPIDS; and APOLIPOPROTEINS. Lipoproteins are classified by their varying buoyant density and sizes. (Experimental Factor Ontology, EFO_0003836)
